Compound: PD233707
Species: Homo sapiens
Database: Probes & Drugs

Targets (6):
- ALDH1A1 (aldehyde dehydrogenase 1 family member A1): biochemical pActivity 4.4
- ALOX15 (arachidonate 15-lipoxygenase): biochemical pActivity 4.6
- DNAB: biochemical pActivity 4.8
- HSD17B10 (hydroxysteroid 17-beta dehydrogenase 10): biochemical pActivity 4.6
- RAD51 (RAD51 recombinase): biochemical pActivity 5.68
- TGR: biochemical pActivity 5.0
